Organism: Mus musculus
Source: miEAA, GO Annotations indirect mature

microRNAs (85):
mmu-miR-669f-3p, mmu-miR-93-5p, mmu-miR-466m-3p, mmu-miR-195a-5p, mmu-miR-467f, mmu-miR-185-5p, mmu-miR-466d-3p, mmu-miR-144-3p, mmu-miR-201-5p, mmu-miR-26a-5p, mmu-miR-324-3p, mmu-miR-692, mmu-miR-335-3p, mmu-miR-124-5p, mmu-miR-1896, mmu-miR-466p-3p, mmu-miR-150-5p, mmu-miR-297b-3p, mmu-miR-29a-3p, mmu-miR-694, mmu-miR-329-3p, mmu-miR-451a, mmu-miR-466b-3p, mmu-miR-20a-5p, mmu-miR-3087-3p,
mmu-miR-9-5p, mmu-miR-24-3p, mmu-miR-743a-3p, mmu-miR-3470b, mmu-miR-142a-5p, mmu-miR-217-5p, mmu-miR-200a-3p, mmu-miR-101b-3p, mmu-miR-29b-3p, mmu-miR-129-2-3p, mmu-miR-875-5p, mmu-miR-362-3p, mmu-miR-1929-5p, mmu-miR-350-3p, mmu-miR-466c-3p, mmu-miR-1b-5p, mmu-miR-335-5p, mmu-miR-696, mmu-miR-106b-5p, mmu-miR-466a-3p, mmu-miR-129-1-3p, mmu-miR-3470a, mmu-miR-466f-3p, mmu-miR-467g, mmu-miR-687,
mmu-miR-124-3p, mmu-miR-125a-5p, mmu-miR-181a-5p, mmu-miR-292a-5p, mmu-miR-146b-5p, mmu-miR-223-3p, mmu-miR-466e-3p, mmu-miR-7b-5p, mmu-miR-34b-5p, mmu-miR-17-5p, mmu-miR-106a-5p, mmu-miR-22-3p, mmu-miR-138-5p, mmu-miR-340-5p, mmu-miR-3473a, mmu-miR-290a-5p, mmu-miR-291b-3p, mmu-miR-466i-3p, mmu-miR-374b-5p, mmu-miR-1954, mmu-miR-34a-3p, mmu-miR-204-5p, mmu-miR-743b-3p, mmu-miR-376b-3p, mmu-let-7b-5p,
mmu-miR-1958, mmu-miR-363-5p, mmu-miR-882, mmu-miR-149-5p, mmu-miR-34a-5p, mmu-miR-574-5p, mmu-miR-466o-3p, mmu-miR-181b-5p, mmu-miR-125b-5p, mmu-miR-199a-5p

microRNA set: energy homeostasis (GO:0097009)
